hsa-miR-4757-5p
Homo sapiens, Harmonizome dataset TargetScan Predicted Conserved microRNA Targets

Link: http://www.targetscan.org/cgi-bin/targetscan/vert_70/targetscan.cgi?mirg=hsa-miR-4757-5p
Set type: microRNA
Association: target gene-microRNA associations predicted using conserved miRNA seed sequences
Measurement: association by computational motif search

Genes (266):
SLC10A3, SLC38A2, TFAP4, C16orf82, KRT39, PHF20, DELE1, SLC26A7, TMCO1, STK33, PTCH1, INHBB, NQO1, NCAPG, GREM1, ARIH2, DCUN1D4, SLAIN2, ANK2, RHOT1, PRSS23, THSD7A, THAP12, TBC1D20, URM1,
NR3C2, CNPY4, CYP19A1, COL5A1, PPME1, GRB7, SPMIP5, MMACHC, HOMEZ, TAL1, NOL4L, KLHL40, CCNG2, SLC39A7, TRIM66, PRKCA, HEPACAM, KCNE5, MRPS23, HSBP1, SON, CD2AP, BSN, C11orf87, YRDC,
TMEM221, TOX4, BACH2, CARINH, CHCHD4, GMEB1, PLPPR4, RHOG, UBP1, KCTD11, DMTN, MSANTD3-TMEFF1, ANKH, RETREG3, SH3PXD2B, KCNC4, ADNP, TMEFF1, MIER3, TGFBR3, RNGTT, LRRC20, FOXJ2, LRRC55, SEPSECS,
WWP2, NLE1, NEUROD2, TMOD2, PLXNA2, GYS1, STAG1, PTPDC1, DRP2, FBRS, CD8B, SMAD4, CACNA1I, PMEPA1, ZDHHC5, STX16, STX5, MED29, SH3KBP1, RNF144B, DENR, ERP44, FGFR1OP2, STIM1, PIK3R1,
FNIP2, TMEM37, ARHGEF6, SYDE2, ARRB1, DCAF8, KLF14, SENP6, TIFAB, AKAP7, PDZD7, CWF19L1, NAV1, XYLT1, GPAT4, RNF222, NAA50, NKAIN2, ABHD4, TPD52, TMEM260, TSC1, SBK1, CBL, HAPSTR1,
NIPAL1, DCX, ENGASE, SEPTIN3, UBXN7, RAB36, BCL2L1, FRMPD4, DYRK1A, CNTNAP1, MYL4, CBFA2T2, RSPO4, EBF3, TIA1, SRC, AP2B1, LINC03042, LHX6, SORCS3, ALDH3A2, NALF2, KALRN, SAMHD1, PLEKHA6,
TMEM184B, PIK3R3, OSBP2, SLC48A1, PRR14L, MAP3K9, DUSP8, SNPH, MAEA, GIGYF1, ATXN1, ZCCHC14, THRB, WTAP, MMAB, LRCH4, KSR2, EBF4, DCP1A, SPATA2, HCFC1, MIEF1, CASZ1, SRL, WHRN,
RBM14, AMOT, SPACA4, C10orf105, UBFD1, UCK2, ST3GAL3, NOVA1, KLHDC8A, NCS1, DIAPH1, SLC35F6, YPEL1, FARSA, UBAP2L, BAHD1, ITGB3, MTMR3, PPM1E, TNFRSF8, CASKIN1, MNT, TPM3, ONECUT2, RTL5,
DSTYK, PARP16, CLPB, NEXMIF, IGF2, EIF5A, ABHD2, DENND1A, NAA60, SMARCA5, UNC80, RNMT, MTCL2, VIPR1, VTI1A, ITGA5, GRPEL2, DNAJB2, CCDC47, ADCY9, PRR3, CNIH2, PSME3IP1, SPTY2D1, SFXN5,
SYT7, ARSB, CNTN2, NLGN2, ZBTB43, SRRM4, RSU1, QKI, ZC3H12A, OPHN1, CACNB1, REST, ZDHHC9, TRAF6, TMEM178B, RIMKLA, SLC38A12, ABCB8, DYRK2, PCYT1B, PI4K2A, SSH2, NMT2, ARK2N, ELAVL3,
LMX1B, SLC39A9, CBX5, LIMD1, KIF1A, RAB11FIP4, PODXL, HNRNPUL2, HAP1, ZNRF1, SLC22A3, ST7L, LYRM7, MIDEAS, ATF7, WASF2
